Organism: Caenorhabditis elegans
Source: WormEnrichr library GO Biological Process GeneRIF
Set type: genes linked to the term through PubMed papers that mention both

Genes (22):
asm-3 fpn-1.1 sma-6 pmk-3 sup-1 unc-13 tom-1 pdhk-2 daf-2 itsn-1 vps-52 lst-4 tat-1 mig-5 pmk-1 dkf-1 unc-18 age-1 daf-16 dsh-2 jnk-1 sma-10

Set: positive regulation of transport (GO:0051050)
